Organism: Arabidopsis thaliana
Source: Gene Ontology annotations
Aspect: molecular function
Evidence codes: IDA direct assay

Genes annotated directly (1):
- PHT2;1: enables, IDA PMID:10559441

GO term: low-affinity phosphate transmembrane transporter activity
Enables the transfer of phosphate from one side of a membrane to the other. In low-affinity transport the transporter is able to bind the solute only if it is present at very high concentrations.
Identifier: GO:0009673
Synonyms: low affinity phosphate transmembrane transporter activity
Parent terms: is a phosphate transmembrane transporter activity
